microRNA set: GO0044325 ion channel binding
Species: Rattus norvegicus
Database: miEAA, miRWalk GO mature

microRNAs (1):
rno-miR-1-3p
